# increased hemoglobin concentration distribution width

Organism: Mus musculus
Source: Mouse Genome Informatics, Mammalian Phenotype annotations of single-gene genotypes

higher than normal standard deviation of the distribution of erythrocytes by their cellular (individual) hemoglobin concentrations; high HDW is indicative of some types of anemia/thalassemia

Genes whose perturbation gives this phenotype (16):
- Add1 (adducin 1): Add1<tm1Llp>/Add1<tm1Llp> PMID:18723693
- Ahsp (alpha hemoglobin stabilizing protein): Ahsp<tm1.1Mjwe>/Ahsp<tm1.1Mjwe> PMID:15545996; Ahsp<tm1Mjwe>/Ahsp<tm1Mjwe> PMID:15545996
- Ank1 (ankyrin 1, erythroid): Ank1<Rbc2>/Ank1<Rbc2> PMID:19179303
- Hbb (hemoglobin beta chain complex): Hbb<tm2Unc>/Hbb<+> PMID:9490703; Hbb<tm1.1(HBG1,HBB*)Ryan>/Hbb<+> PMID:19098001
- Kcnn4 (potassium intermediate/small conductance calcium-activated channel, subfamily N, member 4): Kcnn4<tm1Rklr>/Kcnn4<tm1Rklr> PMID:19037656
- Kel (Kell metallo-endopeptidase): Kel<tm1Slee>/Kel<tm1Slee> PMID:19544475
- Kmt2e (lysine (K)-specific methyltransferase 2E): Kmt2e<tm1Apa>/Kmt2e<tm1Apa> PMID:18854576
- Prdx1 (peroxiredoxin 1): Prdx1<tm1Rave>/Prdx1<tm1Rave> PMID:12891360
- Rasa3 (RAS p21 protein activator 3): Rasa3<scat>/Rasa3<scat> PMID:33370780
- Rgsc278: Rgsc278/Rgsc278<+>
- Rgsc393: Rgsc393/Rgsc393<+>
- Rgsc486: Rgsc486/Rgsc486<+>
- Rgsc719: Rgsc719/Rgsc719<+>
- Rgsc859: Rgsc859/Rgsc859<+>
- Rgsc919: Rgsc919/Rgsc919<+>
- Zfpm1 (zinc finger protein, multitype 1): Zfpm1<tm1.1Geab>/Zfpm1<tm1.1Geab> PMID:19927129; Zfpm1<tm1.1Geab>/Zfpm1<+> PMID:19927129; Zfpm1<tm1.1Esv>/Zfpm1<tm1.1Esv> PMID:20010697

Identifier: MP:0008850
Synonyms: increased haemoglobin concentration distribution width; increased HDW
Parent terms: is a abnormal hemoglobin concentration distribution width
